Organism: Homo sapiens
Source: Human Phenotype Ontology gene annotations

Genes with this phenotype in their diseases (1):
- GAA (alpha glucosidase): glycogen storage disease II (OMIM:232300, 1/1)

Phenotype: Difficulty descending stairs
Reduced ability to desscend stairs.
Identifier: HP:0033235
Synonyms: Difficulty walking down stairs
Parent terms: is a Functional motor deficit
